Organism: Sus scrofa
Source: Gene Ontology annotations
Aspect: biological process
Evidence codes: IEA electronic annotation; ISS sequence or structural similarity

Genes annotated directly (3):
- LAMA1 (laminin subunit alpha 1): involved in, IEA
- TCF21 (transcription factor 21): involved in, ISS
- NOTCH1 (notch receptor 1): involved in, IEA

Further genes annotated to more specific terms (82):
- WT1 (WT1 transcription factor)
- NKX2-5 (NK2 homeobox 5)
- PRL (prolactin)
- ERBB4 (erb-b2 receptor tyrosine kinase 4)
- NKX2-1 (NK2 homeobox 1)
- STRA6 (signaling receptor and transporter of retinol STRA6)
- PRKCSH (PRKCSH beta subunit of glucosidase II)
- EDN1 (endothelin 1)
- FOXN1 (forkhead box N1)
- OXTR (oxytocin receptor)
- SHH (sonic hedgehog signaling molecule)
- WNT11 (Wnt family member 11)
- PSAPL1 (prosaposin like 1)
- LATS1 (large tumor suppressor kinase 1)
- GPAT4 (glycerol-3-phosphate acyltransferase 4)
- PROX2 (prospero homeobox 2)
- E2F7 (E2F transcription factor 7)
- PKD2 (polycystin 2, transient receptor potential cation channel)
- GCM2 (glial cells missing transcription factor 2)
- PERP (p53 apoptosis effector related to PMP22)
- AIRE (autoimmune regulator)
- ATF2 (activating transcription factor 2)
- ZBTB7B (zinc finger and BTB domain containing 7B)
- CSN3 (casein kappa)
- MET (MET proto-oncogene, receptor tyrosine kinase)
- EDNRA (endothelin receptor type A)
- TGFB2 (transforming growth factor beta 2)
- FOXE1 (forkhead box E1)
- HESX1 (HESX homeobox 1)
- STAT5B (signal transducer and activator of transcription 5B)
- DNAAF1 (dynein axonemal assembly factor 1)
- ID2 (inhibitor of DNA binding 2)
- NFKB1 (nuclear factor kappa B subunit 1)
- PCSK9 (proprotein convertase subtilisin/kexin type 9)
- ARHGAP35 (Rho GTPase activating protein 35)
- CSN2 (casein beta)
- FOXB1 (forkhead box B1)
- TGFB1 (transforming growth factor beta 1)
- FGF10 (fibroblast growth factor 10)
- NKX3-1 (NK3 homeobox 1)
- EPHB3 (EPH receptor B3)
- WNT3 (Wnt family member 3)
- SCRIB (scribble planar cell polarity protein)
- PTF1A (pancreas associated transcription factor 1a)
- HAND2 (heart and neural crest derivatives expressed 2)
- PSAP (prosaposin)
- HNF1B (HNF1 homeobox B)
- EPHA2 (EPH receptor A2)
- HNF1A (HNF1 homeobox A)
- LSR (lipolysis stimulated lipoprotein receptor)
- WNT10A (Wnt family member 10A)
- TG (thyroglobulin)
- SOX10 (SRY-box transcription factor 10)
- RELA (RELA proto-oncogene, NF-kB subunit)
- CCDC40 (coiled-coil domain 40 molecular ruler complex subunit)
- TGFB3 (transforming growth factor beta 3)
- LBH (LBH regulator of Wnt signaling pathway)
- ZBTB1 (zinc finger and BTB domain containing 1)
- TUBB1 (tubulin beta 1 class VI)
- NPHP3 (nephrocystin 3)
- ELF3 (E74 like ETS transcription factor 3)
- ALDH1A3 (aldehyde dehydrogenase 1 family member A3)
- SIX3 (SIX homeobox 3)
- WNT2 (Wnt family member 2)
- PROP1 (PROP paired-like homeobox 1)
- IL6 (interleukin 6)
- STAT5A (signal transducer and activator of transcription 5A)
- NOTCH4 (notch receptor 4)
- PROX1 (prospero homeobox 1)
- ACER1 (alkaline ceramidase 1)
- IRF6 (interferon regulatory factor 6)
- ZNF703 (zinc finger protein 703)
- GATA6 (GATA binding protein 6)
- E2F8 (E2F transcription factor 8)
- NR0B1 (nuclear receptor subfamily 0 group B member 1)
- CRHR1 (corticotropin releasing hormone receptor 1)
- INSM1 (INSM transcriptional repressor 1)
- RIPK3 (receptor interacting serine/threonine kinase 3)
- HES1 (hes family bHLH transcription factor 1)
- GFER (growth factor, augmenter of liver regeneration)
- SOX9 (SRY-box transcription factor 9)
- SRC (SRC proto-oncogene, non-receptor tyrosine kinase)

GO term: gland development
The process whose specific outcome is the progression of a gland over time, from its formation to the mature structure. A gland is an organ specialised for secretion.
Identifier: GO:0048732
Parent terms: is a animal organ development
Child terms with annotated genes: liver development (18); salivary gland development (4); pituitary gland development (3); gland morphogenesis (9); adrenal gland development (6); prostate gland development (4); thyroid gland development (7); mammary gland development (26); exocrine pancreas development (1); lacrimal gland development (2); thymus development (10); sebaceous gland development (3); parathyroid gland development (1); Harderian gland development (1)
